Influenza A
Homo sapiens, Harmonizome dataset DisGeNET Gene-Disease Associations

Link: https://www.disgenet.org/browser/0/1/0/C0858004
Set type: disease
Association: gene-disease associations curated from genetic association studies
Measurement: genetic association by data aggregation from genome-wide association and other genetic association studies

Genes (579):
ABCF1, ACE2, ACP2, ACSL3, ACTB, ADAM12, ADAR, ADARB1, AGFG1, AGO1, AGT, AHR, AHSA1, AHSG, AIM2, AIMP2, AKT1, ALB, ANGPTL4, ANP32A, ANP32B, ANXA1, APC, APCS, API5,
APLP1, APOL2, ARAP2, ARCN1, AREG, ARHGAP21, ASNS, ASZ1, ATAD2B, ATG5, ATM, ATN1, ATP7A, AZU1, B3GAT1, BATF2, BCL2, BCL2L2, BCL6, BECN1, BIRC3, BMAL1, BPIFA1, BRAF, BSG,
BST2, BTBD8, BUD13, C1QBP, CALCA, CALCR, CAMP, CASP1, CASP3, CASP8AP2, CASZ1, CAT, CAV1, CBLIF, CCL2, CCL20, CCL27, CCL3, CCL4, CCL4L1, CCL4L2, CCL5, CCNA1, CCND3, CCNT1,
CCR5, CD14, CD160, CD209, CD274, CD28, CD40, CD40LG, CD44, CD48, CD55, CD69, CD70, CDC25B, CDC42, CDK1, CDK9, CDKN2A, CEACAM1, CEACAM6, CEP128, CEP290, CFAP74, CFDP1, CFH,
CHKB, CHRM3, CISH, CLK1, CLOCK, CNOT4, CPSF4, CPVL, CREB1, CRK, CRP, CSF2, CTHRC1, CTNNB1, CTTN, CXCL1, CXCL10, CXCL2, CXCL3, CXCL8, CXCR1, CXCR3, CYBB, DAG1, DCAF1,
DDR1, DDX39B, DEFA5, DGCR8, DHFR, DHX58, DHX9, DIAPH1, DLG1, DLG2, DLL1, DMBT1, DMD, DNAJB1, DNMT3B, DPEP2, DPEP3, DPF2, DUOX2, E2F1, EBI3, ECD, EEF1G, EGF, EGFLAM,
EGFR, EIF2AK2, EIF4A1, EIF4G2, ELF1, ENPP6, EPHB2, EPS8, ERBB2, ERN1, ERVW-1, ESYT2, F2R, F2RL1, F2RL3, FABP5, FADD, FASTK, FCGR1A, FCGR2A, FCGR3A, FCGR3B, FCN2, FFAR2, FGF2,
FGF7, FGFR1, FGFR4, FLT3, FN1, FOS, FOSB, FOXP3, FPR2, FUT5, FUT7, FUT9, GABPA, GAD2, GAL3ST1, GALNS, GALNT3, GAPDH, GAST, GATA2, GBP1, GBP5, GCM1, GDNF, GEMIN4,
GIPC2, GLB1, GOLPH3, GORASP1, GRAP2, GRK2, GTF2IRD1, GZMB, HAX1, HCRT, HDAC1, HDAC11, HDAC2, HDAC4, HDAC6, HDLBP, HEBP1, HERC5, HIF1A, HIF1AN, HLA-A, HLA-B, HLA-C, HLA-DQA2, HLA-DRB1,
HMBS, HMGB1, HMOX1, HNRNPA2B1, HPD, HSP90AA1, HSPA4, ICAM1, ICOS, IFI27, IFIH1, IFIT1, IFITM3, IFNA1, IFNA13, IFNAR1, IFNAR2, IFNB1, IFNG, IFNL1, IFNL2, IFNL3, IGF1, IGH, IKBKE,
IL10, IL15, IL17A, IL17D, IL17F, IL18, IL18R1, IL1A, IL1B, IL2, IL21, IL22, IL23A, IL24, IL25, IL27, IL2RA, IL32, IL33, IL37, IL4, IL5, IL6, IL6R, IL7,
ILF3, IPO5, IRF1, IRF3, IRF4, IRF5, IRF7, IRF9, ISG15, ISG20, ITCH, ITGA1, ITGAX, IVD, IVNS1ABP, JUN, JUNB, JUND, KAT2B, KAT5, KCNN4, KDM1A, KIF13A, KIR2DL5A, KIR2DL5B,
KIR2DS5, KIR3DS1, KLF2, KLF6, KLK14, KLK3, KLK5, KLRB1, KLRC2, KPNA6, KRT31, L3MBTL3, LAMP1, LAMP3, LBR, LGALS1, LGALS3, LINGO2, LLGL1, LOC101929726, LPO, LRP1B, LSAMP, LTB, LY75,
LY75-CD302, LYAR, MAN1C1, MAP1LC3B, MAP2K1, MAP2K7, MAP3K19, MAP3K6, MAP3K7, MAPK1, MAPK14, MAPK8, MARCHF1, MARCHF5, MARCHF7, MARK2, MAVS, MAX, MBD2, MBD3, MBL2, MBP, MDM2, MECP2, MEDAG,
MEFV, MFSD2A, MIF, MITF, MLKL, MME, MMP13, MMP9, MORC3, MOV10, MPL, MPO, MPPE1, MRC1, MT-CO2, MTOR, MUC1, MUC15, MUC5AC, MX1, MYD88, MYDGF, NAAA, NCR1, NECTIN2,
NEDD8, NEU2, NFE2L2, NFKBIL1, NLRC4, NLRC5, NLRP12, NLRP3, NLRX1, NMS, NOD2, NOS1, NOS2, NR0B2, NR1I2, NT5C2, NT5E, NUCLEOLIN, NUMA1, NUP155, NUP98, OTUD4, P2RX7, PABPC1, PADI4,
PAGR1, PAK1, PARP11, PATJ, PBRM1, PDGFB, PDIA3, PDIA4, PDIK1L, PF4, PGAM5, PHB1, PHGDH, PIK3CA, PIK3CB, PIK3CD, PIK3CG, PIP4K2A, PLAAT4, PLAU, PLSCR1, PLXNA2, PNLIPRP3, POFUT3, POFUT4,
POLD1, POLDIP2, PPARG, PPIA, PRDX1, PRKCD, PRKRA, PRNP, PRPF8, PRSS57, PSAT1, PSMD2, PTGS1, PTGS2, PTPN11, PTPRR, PXDNL, PYCARD, RAB11A, RAB17, RAB23, RAB39B, RAB5A, RAG2, RANBP2,
RANBP3, RARA, RBBP6, RBM14, RELA, REM1, RENBP, RIGI, RIPK3, RNF19A, RNF31, RNPC3, ROBO3, ROS1, RPL28, RPL6, RPS19, RPS6KA5, RSAD2, RTN1, RTN4, S100A12, S1PR1, SARDH, SARS1,
SARS2, SCGB3A1, SEA, SEC14L2, SEMA6A, SEPTIN1, SERHL2, SERPINE1, SETD2, SETD7, SETX, SFTPA1, SFTPA2, SFTPD, SGTA, SH3GLB2, SLBP, SLC22A8, SLC31A1, SLC35A1, SLC52A2, SLITRK4, SMARCA2, SOAT1, SOCS1,
SOCS3, SOD1, SPECC1, SPHK1, SPHK2, SPINK4, SPINT1, SPRED2, SRL, ST14, ST3GAL1, ST6GAL1, STAM2, STAT1, SUGT1, SUMO1, SYT1, TAC1, TAT, TBC1D2, TBK1, TBX21, TEKT1, TEP1, TERT,
TGFB1, TH, TICAM1, TLR3, TLR4, TLR5, TLR7, TLR8, TLR9, TMPRSS11A, TMPRSS11F, TMPRSS15, TMPRSS2, TNF, TP53, TRAF6, TRAPPC6A, TRAT1, TRB, TRIM14, TRIM22, TRIM25, TRIM27, TRIM28, TRIM41,
TRIM56, TRIM69, TRPV1, TSLP, TSPO, TUBGCP2, TUT4, UBA1, UBD, VASP, VCP, VHLL, VIM, VNN1, VNN2, WFDC1, WNK1, WNK4, WNT2, XBP1, XCL1, XPO1, ZBP1, ZC3H12A, ZFYVE9,
ZMPSTE24, ZMYND10, ZNF415, ZYX
